NR0B2 mouse
Mus musculus, Enrichr library TRRUST Transcription Factors 2019

Set type: curated targets of a transcription factor
Resource: https://www.grnpedia.org/trrust/

Genes (19):
Pparg, Bglap, Mir127, Mtf1, Cdkn1a, Cyp7a1, Slc51b, Nr5a2, Serpine1, Ppargc1a, Smad3, Neurod1, Mttp, Mir433, Bhmt, Cyp8b1, Smad7, Slc40a1, Npas2
